# ubiquitin-protein transferase activity

Organism: Homo sapiens
Source: Gene Ontology annotations
Aspect: molecular function
Evidence codes: EXP inferred from experiment; IBA biological aspect of ancestor; IDA direct assay; IEA electronic annotation; IMP mutant phenotype; ISS sequence or structural similarity; NAS non-traceable author statement; TAS traceable author statement

Catalysis of the transfer of ubiquitin from one protein to another via the reaction X-Ub + Y = Y-Ub + X, where both X-Ub and Y-Ub are covalent linkages.

Genes annotated directly (174):
- AMFR: enables, IDA PMID:11724934; IMP PMID:16168377; IMP PMID:17043353; IDA PMID:17681147; 1 more
- ANAPC11: contributes to, IDA PMID:11739784 | enables, IEA
- ANAPC4: enables, TAS PMID:6180011
- AREL1: enables, IDA PMID:23479728; IEA
- ARIH1: enables, IDA PMID:14623119; IDA PMID:15236971; IDA PMID:21532592; IDA PMID:23707686; 3 more
- ARIH2: enables, IDA PMID:16118314; IDA PMID:24076655; IEA
- ASB4: enables, ISS
- BARD1: contributes to, IDA PMID:12890688; IDA PMID:20351172 | enables, NAS PMID:15905410
- BCOR: contributes to, IDA PMID:16943429
- BIRC2: enables, EXP PMID:10797013; IDA PMID:11907583; IDA (has input RIPK1; has input RIPK2; has input RIPK3; has input UniProtKB:P57078) PMID:21931591; TAS; 1 more
- BIRC3: enables, EXP PMID:10797013; IDA PMID:16395405; IDA (has input RIPK1; has input RIPK2; has input RIPK3; has input UniProtKB:P57078) PMID:21931591; TAS; 1 more
- BIRC6: enables, IDA PMID:15200957; IEA
- BIRC7: enables, IDA PMID:16729033
- BRAP: enables, IDA PMID:14724641
- BRCA1: enables, IDA PMID:12890688; IDA PMID:17349954; IDA PMID:19117993; IDA PMID:20351172; 3 more
- CBL: enables, TAS PMID:15465819; TAS; IEA
- CBLL1: enables, TAS PMID:14996930; ISS
- CDC23: enables, TAS PMID:12629511
- CDC34: enables, IDA PMID:10373550; IDA PMID:20061386; IDA PMID:20347421; NAS PMID:8248134
- CHFR: enables, IDA PMID:18172500; IDA (has input HDAC1) PMID:19182791; IBA
- CNOT4: enables, IDA PMID:15001359; IDA PMID:26575292; IEA; IBA
- CUL3: contributes to, IDA PMID:15983046; IDA PMID:19261606; IDA PMID:19782033; IDA PMID:20389280
- DDB2: contributes to, IDA PMID:12732143
- DTL (denticleless E3 ubiquitin protein ligase adapter): contributes to, IDA PMID:18794347; IDA PMID:20129063
- DTX3L: enables, IDA PMID:19818714; IMP PMID:23230272; IMP PMID:24790097; IDA PMID:28525742
- DZIP3 (DAZ interacting zinc finger protein 3): enables, IDA PMID:12538761; IBA
- FANCL: enables, IDA PMID:16916645; IDA PMID:19111657; IEA; ISS
- FBXL14: enables, IDA PMID:19955572
- FBXL21P: enables, NAS PMID:10531035
- FBXL3: contributes to, IDA PMID:17463251; IEA | enables, NAS PMID:10531035
- FBXL5: enables, NAS PMID:10531035
- FBXL6: enables, TAS PMID:10531035
- FBXO10: enables, NAS PMID:10531035; NAS PMID:10531037
- FBXO11: enables, NAS PMID:10531035; IEA
- FBXO2: enables, TAS PMID:10531035
- FBXO21: enables, NAS PMID:10531035
- FBXO22: enables, TAS PMID:10531037
- FBXO24 (F-box protein 24): enables, NAS PMID:10531035
- FBXO25: enables, NAS PMID:10531035
- FBXO3: enables, TAS PMID:10531035
- FBXO4: enables, IDA PMID:10531035; IEA
- FBXO7: enables, TAS PMID:10531035
- FBXO9: enables, NAS PMID:10531035; NAS PMID:10531037
- FBXW2: enables, TAS PMID:10531035
- HACE1: enables, IDA PMID:21988917; IDA PMID:22036506; IEA
- HECTD3: enables, IDA PMID:18194665; IEA; ISS; IBA
- HUWE1 (HECT, UBA and WWE domain containing E3 ubiquitin protein ligase 1): enables, IDA PMID:15989957; IDA PMID:19713937; IEA
- ITCH: enables, EXP PMID:34999730; IEA
- KLHL13: contributes to, IDA PMID:17543862
- KLHL20: contributes to, IDA PMID:24768539 | enables, IDA PMID:20389280
- KLHL21: contributes to, IDA PMID:19995937
- KLHL42: contributes to, IDA PMID:19261606
- KLHL9: contributes to, IDA PMID:17543862
- LMO7: enables, NAS PMID:10531035
- LNX1: enables, IBA; IEA
- LRSAM1: enables, IDA PMID:15256501; IDA PMID:18077552
- MAEA: contributes to, IBA | enables, IEA
- MAGEL2: enables, IMP PMID:23452853
- MALT1: enables, IDA PMID:14695475; IDA PMID:15125833
- MARCHF4: enables, IDA PMID:14722266; IEA; IBA
- MARCHF6: enables, IDA PMID:15673284; IMP PMID:19651899
- MARCHF8: enables, IDA PMID:14722266; IDA PMID:19117940
- MDM2: enables, IMP PMID:20173098; IDA PMID:9450543; TAS; IEA
- MGRN1: enables, IDA PMID:17229889; IDA PMID:19737927; IEA
- MIB1: enables, TAS; IEA
- MIB2: enables, EXP PMID:31366726; EXP PMID:33469115; TAS; IEA
- MYLIP: enables, IDA PMID:14550572; IEA
- NEDD4: enables, IDA (part of ubiquitin-dependent protein catabolic process; part of DNA damage response; occurs in nucleus; has input POLR2A) PMID:17996703; IMP (part of ubiquitin-dependent protein catabolic process; part of DNA damage response; occurs in nucleus; has input POLR2A) PMID:17996703; IEA
- NEDD4L: enables, NAS PMID:11244092; TAS; IEA
- NHLRC1: enables, EXP PMID:15930137; IDA PMID:15930137; IDA PMID:18070875; TAS
- OBI1: enables, IDA PMID:31160578; IEA; IBA
- PJA2: enables, IDA (has input PRKAR1A; has input PRKAR2A; has input PRKAR2B) PMID:21423175
- PRKN: enables, IDA PMID:11078524; IDA PMID:15728840; IDA PMID:17097639; IDA PMID:18541373; 7 more
- RBBP6: enables, IDA PMID:18851979; TAS; IEA
- RBCK1: enables, IDA PMID:12629548; IDA PMID:17006537
- RBX1: contributes to, IDA PMID:15983046; IDA PMID:20389280 | enables, TAS; IEA
- RC3H1: enables, IDA PMID:26489670
- RCHY1 (ring finger and CHY zinc finger domain containing 1): enables, TAS; IEA
- RLIM: enables, IDA PMID:29742418; IDA PMID:33953269; ISS; IEA
- RMND5A: contributes to, IBA | enables, IEA; ISS
- RMND5B: contributes to, IBA | enables, IEA
- RNF103: enables, IDA PMID:10500182; IEA; IBA
- RNF115: enables, IDA PMID:18819927
- RNF130: enables, IDA PMID:16549277; IEA
- RNF135: enables, EXP PMID:17392790; EXP PMID:19017631; EXP PMID:19484123; IDA PMID:19484123; 1 more
- RNF139: enables, IDA PMID:17016439; IMP PMID:19720873
- RNF141: enables, IDA PMID:24105792; IBA
- RNF144B: enables, IDA PMID:12853982; IEA
- RNF152: enables, IDA PMID:21203937
- RNF167: enables, IDA PMID:16314844; IDA (part of ubiquitin-dependent protein catabolic process; part of protein K29-linked ubiquitination; part of positive regulation of TORC1 signaling; has input CASTOR1; directly negatively regulates protein sequestering activity) PMID:33594058; IDA (part of protein K63-linked ubiquitination; part of negative regulation of TORC1 signaling; part of cellular response to leucine starvation; occurs in lysosomal membrane; has input SESN2) PMID:35114100
- RNF168: enables, IDA PMID:19203578; IDA PMID:19203579; IDA PMID:22373579; IDA PMID:22980979; 2 more
- RNF181: enables, IDA PMID:24105792; IEA
- RNF182: enables, IDA PMID:18298843; IBA
- RNF186: enables, IDA PMID:23896122
- RNF187: enables, IDA PMID:20852630
- RNF2: contributes to, IDA PMID:16714294
- RNF20: contributes to, IDA PMID:16307923 | enables, IDA (has input PA2G4) PMID:19037095; IEA
- RNF208: enables, IDA PMID:24105792
- RNF213: enables, IDA PMID:21799892; TAS PMID:26766444; IEA; IBA
- RNF217: enables, IEA; ISS
- RNF220: enables, IEA; ISS
- RNF31: enables, IDA PMID:17006537; IDA (part of defense response to bacterium; part of positive regulation of canonical NF-kappaB signal transduction; part of protein linear polyubiquitination; has input RIPK2) PMID:23806334; IDA (part of positive regulation of canonical NF-kappaB signal transduction; part of protein linear polyubiquitination; has input RIPK2) PMID:23806334; IDA (has input BCL10) PMID:27777308; 1 more
- RNF4: enables, ISS
- RNF40: contributes to, IDA PMID:16307923 | enables, IEA
- RNF41: enables, IDA PMID:14765125; IDA PMID:18541373; IDA PMID:24105792; TAS
- RNF43: enables, IDA PMID:22575959; IDA PMID:22895187
- RNF5: enables, IDA PMID:19269966
- RNF6 (ring finger protein 6): enables, IMP PMID:19345326
- SHPRH (SNF2 histone linker PHD RING helicase): enables, IDA PMID:17108083
- SIAH1: enables, IMP (has input XIAP) PMID:21185211; TAS; ISS; IEA
- SIAH2: enables, TAS; ISS; IEA
- SMURF1: enables, IDA PMID:10458166; IDA PMID:19937093; IEA
- SMURF2 (SMAD specific E3 ubiquitin protein ligase 2): enables, IDA PMID:14755250; TAS; IEA
- STUB1 (STIP1 homology and U-box containing protein 1): enables, IDA PMID:15466472; TAS PMID:16307917; IMP PMID:19713937; TAS; 1 more
- TNFAIP3: enables, IDA PMID:15258597; IBA
- TOPORS: enables, IDA PMID:18077445; IMP PMID:19473992
- TRAF2: enables, IDA PMID:15258597; IDA PMID:20577214; EXP PMID:26620909; IEA; 1 more
- TRAF3: enables, IDA (part of positive regulation of type I interferon production; occurs in mitochondrion; directly positively regulates protein serine/threonine kinase activity) PMID:19898473; TAS
- TRAF6: enables, EXP PMID:15361868; EXP PMID:17135271; EXP PMID:17728323; EXP PMID:26620909; 2 more
- TRAF7: enables, IDA PMID:14743216
- TRAIP: enables, IDA PMID:17544371; IEA
- TRIM11: enables, IDA (has input TRIM11) PMID:27498865; IEA
- TRIM13: enables, IDA PMID:17314412
- TRIM17: enables, IDA PMID:19358823; IEA
- TRIM21: enables, IDA PMID:16297862; IDA PMID:16472766; IDA PMID:16880511; IDA PMID:18845142; 3 more
- TRIM23: enables, IDA PMID:15684077
- TRIM25: enables, EXP PMID:17392790; EXP PMID:19017631; EXP PMID:19484123
- TRIM27: enables, IMP PMID:23452853
- TRIM28: enables, IDA PMID:18082607
- TRIM32: enables, IDA PMID:19349376; IEA
- TRIM33: enables, TAS; IEA
- TRIM36: enables, ISS; IBA
- TRIM37: enables, IDA PMID:15885686
- TRIM4: enables, EXP PMID:17392790; EXP PMID:19017631; EXP PMID:19484123
- TRIM47: enables, IDA PMID:29291351; IEA
- TRIM5: enables, IDA PMID:21512573
- TRIM62: enables, IDA PMID:23402750; IDA (has input CARD9; positively regulates antifungal innate immune response; part of protein K27-linked ubiquitination) PMID:26488816
- TRIM65: enables, IDA PMID:28031478; IMP PMID:28031478; IEA
- TRIM68: enables, IDA PMID:18451177
- TRIM69: enables, IDA PMID:23131556
- TTC3: enables, IDA PMID:20059950; IBA
- UBE2A: enables, IDA PMID:20061386
- UBE2B: enables, IDA PMID:10373550; IMP (has input CTNNB1) PMID:18339854; IDA PMID:19123975; IDA (has input CTNNB1) PMID:20061386
- UBE2C: contributes to, IDA PMID:18485873; IDA PMID:19820702; IDA PMID:19822757 | enables, IDA PMID:20061386
- UBE2D1: enables, IDA PMID:18359941; IDA PMID:20061386; TAS
- UBE2D2: enables, IDA PMID:18359941; IDA PMID:18703417; IDA PMID:20061386; IDA PMID:26475854; 1 more
- UBE2D3: enables, IDA PMID:14765125; IDA PMID:16522193; IDA PMID:20061386; IDA PMID:20347421; 4 more
- UBE2D4: enables, IDA PMID:20061386
- UBE2E1: enables, IDA PMID:16307923; IDA PMID:16522193; IDA PMID:20061386; TAS PMID:8576257
- UBE2E2: enables, IDA PMID:20061386
- UBE2E3: enables, IDA PMID:20061386
- UBE2G1: enables, IDA PMID:20061386
- UBE2G2 (ubiquitin conjugating enzyme E2 G2): enables, IDA PMID:20061386
- UBE2H: enables, IDA PMID:20061386; TAS PMID:8132613
- UBE2K: enables, IDA PMID:20061386; TAS PMID:8702625; IEA
- UBE2L3: enables, IMP PMID:10888878; IDA PMID:14765125; IDA PMID:20061386; IDA PMID:21532592; 2 more
- UBE2L6 (ubiquitin conjugating enzyme E2 L6): enables, TAS PMID:9153201
- UBE2M: enables, IMP PMID:15694336; TAS PMID:9694792
- UBE2N: enables, IDA PMID:20061386; IDA (part of antiviral innate immune response; occurs in cytoplasm; has input TRIM7) PMID:35893676; IEA
- UBE2O: enables, IDA PMID:23455153; IDA PMID:24703950
- UBE2Q2: enables, IDA PMID:20061386; IEA
- UBE2R2: enables, IDA PMID:20061386
- UBE2S: contributes to, IDA PMID:19820702; IDA PMID:19822757 | enables, IDA PMID:20061386
- UBE2T: enables, IDA PMID:16916645; IDA PMID:17938197; IDA PMID:19111657; IDA PMID:20061386
- UBE2W: enables, IDA PMID:19111657; IDA PMID:20061386; IMP PMID:21229326; IDA (part of antiviral innate immune response; occurs in cytoplasm; has input TRIM7) PMID:35893676
- UBE3A: enables, IDA PMID:12890688; IDA PMID:24105792; IEA
- UHRF1: enables, IDA PMID:17967883; IDA PMID:21745816; IDA PMID:22945642
- UHRF2: enables, IDA PMID:14741369
- WWP1: enables, TAS PMID:9647693; TAS; IEA
- WWP2: enables, IMP PMID:18776082; IDA PMID:19274063; IDA PMID:19651900; IDA PMID:24105792; 1 more
- XIAP: enables, IDA PMID:19473982; IDA PMID:20154138; IDA (has input RIPK1; has input RIPK2; has input RIPK3; has input UniProtKB:P57078) PMID:21931591; IDA PMID:22304967; 3 more
- ZFP91: enables, IDA PMID:20682767
- ZNF738: enables, ISS
- ZNRF3: enables, IDA PMID:22575959

Genes annotated directly: enables, IEA; IBA (5):
- MARCHF11 (membrane associated ring-CH-type finger 11)
- PRPF19 (pre-mRNA processing factor 19)
- MARCHF9 (membrane associated ring-CH-type finger 9)
- RNF123 (ring finger protein 123)
- RSPRY1 (ring finger and SPRY domain containing 1)

Genes annotated directly: enables, IEA (46):
- HERC2P3 (HERC2 pseudogene 3)
- UBE2Q1 (ubiquitin conjugating enzyme E2 Q1)
- RNF144A (ring finger protein 144A)
- RNF166 (ring finger protein 166)
- PPIL2 (peptidylprolyl isomerase like 2)
- UBE4B (ubiquitination factor E4B)
- PELI1 (pellino E3 ubiquitin protein ligase 1)
- UBOX5 (U-box domain containing 5)
- LTN1 (listerin E3 ubiquitin protein ligase 1)
- HERC3 (HECT and RLD domain containing E3 ubiquitin protein ligase 3)
- UBR1 (ubiquitin protein ligase E3 component n-recognin 1)
- ANKIB1 (ankyrin repeat and IBR domain containing 1)
- RNF19A (ring finger protein 19A, RBR E3 ubiquitin protein ligase)
- TRIM63 (tripartite motif containing 63)
- HECW1 (HECT, C2 and WW domain containing E3 ubiquitin protein ligase 1)
- UBE4A (ubiquitination factor E4A)
- UBR5 (ubiquitin protein ligase E3 component n-recognin 5)
- RNF122 (ring finger protein 122)
- MUL1 (mitochondrial E3 ubiquitin protein ligase 1)
- HERC1 (HECT and RLD domain containing E3 ubiquitin protein ligase family member 1)
- HECTD2 (HECT domain E3 ubiquitin protein ligase 2)
- WDSUB1 (WD repeat, sterile alpha motif and U-box domain containing 1)
- UBE3B (ubiquitin protein ligase E3B)
- TRIM24 (tripartite motif containing 24)
- CBLC (Cbl proto-oncogene C)
- HERC4 (HECT and RLD domain containing E3 ubiquitin protein ligase 4)
- G2E3 (G2/M-phase specific E3 ubiquitin protein ligase)
- RNF19B (ring finger protein 19B)
- ZSWIM2 (zinc finger SWIM-type containing 2)
- HERC6 (HECT and RLD domain containing E3 ubiquitin protein ligase family member 6)
- RNF157 (ring finger protein 157)
- UBE3C (ubiquitin protein ligase E3C)
- HERC2 (HECT and RLD domain containing E3 ubiquitin protein ligase 2)
- HECTD1 (HECT domain E3 ubiquitin protein ligase 1)
- HERC5 (HECT and RLD domain containing E3 ubiquitin protein ligase 5)
- RNF14 (ring finger protein 14)
- RNF125 (ring finger protein 125)
- RFWD3 (ring finger and WD repeat domain 3)
- HECTD4 (HECT domain E3 ubiquitin protein ligase 4)
- CBLB (Cbl proto-oncogene B)
- TRIP12 (thyroid hormone receptor interactor 12)
- RNF8 (ring finger protein 8)
- HECW2 (HECT, C2 and WW domain containing E3 ubiquitin protein ligase 2)
- UBE2NL (ubiquitin conjugating enzyme E2 N like (gene/pseudogene))
- TRIM3 (tripartite motif containing 3)
- RNF148 (ring finger protein 148)

Genes annotated directly: enables, IBA (9):
- RNF113A (ring finger protein 113A)
- RNF169 (ring finger protein 169)
- MARCHF2 (membrane associated ring-CH-type finger 2)
- RNF214 (ring finger protein 214)
- LNX2 (ligand of numb-protein X 2)
- NSMCE1 (NSE1 component of SMC5/6 complex)
- MARCHF3 (membrane associated ring-CH-type finger 3)
- RNF146 (ring finger protein 146)
- RNF113B (ring finger protein 113B)

Genes annotated directly: enables, ISS; IEA (9):
NEURL1, PDZRN3, RAG1, RNF13, RNF25, TRIM2, TRIM71, UBR3, ZNRF1

Genes annotated directly: enables, TAS (7):
COP1 CUL2 CUL5 DTX4 TRIM56 VHL ZNF598

Complexes and other annotated entities (3):
- LUBAC ubiquitin ligase complex: enables, IDA PMID:29694895
- BRCA1-BARD1 complex: enables, IDA PMID:12485996
- PEX2-PEX10-PEX12 E3 ubiquitin ligase complex: enables, EXP PMID:24662292

Further genes annotated to more specific terms (209):
TRIM77, RFPL4A, UBR2, CDC42, RNF34, NHLRC3, UBE2QL1, RNF183, MARCHF1, TRIM64C, MYCBP2, RNF223, TRIM22, MED31, RNF44, WSB1, TRIM75, MED11, UBE2J2, VPS11, MKRN1, E4F1, MAP3K1, TRIM43B, NEURL2,
TRIM59, TRIM74, TRIM45, RNF38, SH3RF3, TRIM51G, DTX2, FBXO30, UBE2U, MEFV, PEX10, RC3H2, PEX2, TRIM14, ASB1, FBXO40, TRIM49C, RFPL4B, PJA1, RNF227, TRIM44, SYVN1, MED10, RNF215, UBE2Z,
RNF112, RNF10, TRIM16, NEURL4, RNF228, MED7, TRIM66, PPP1R11, RNF149, TRIM60, WDR24, ARK2C, TRIM49, SIAH3, NEURL3, RFPL2, FBXO44, TRIM61, MSL2, MED12, RNF39, MED17, TRIM31, TRIM34, RNF121,
TRIM39, VPS18, NT5C2, RNF229, MED1, RNF185, TRIM43, BIRC8, TRAF3IP2, TRIML1, C10orf90, FBXL22, RNF114, PELI2, ASB12, MED30, GID4, TRAF4, PIAS4, TRIM35, TRIM51, HLTF, RNF216, TRIM26, MED8,
TRIM72, CBLL2, MARCHF10, RNF7, RPGR, TRIM48, FBXO27, TRIM55, RNF11, DTX3, TRIM15, PELI3, UBR7, RFPL1, JADE2, BFAR, UBR4, ASB2, RNF128, TRIM10, PCGF3, DCST1, RNF175, ZNRF4, UBE2L5,
RNF212B, RNFT1, RNF111, RNF150, RAD54L2, TRIM54, RNF145, TRIM64B, RNF133, CUL9, CUL4A, RNF151, TMEM129, MKRN4P, SH3RF2, UBE3D, FBXO17, NCCRP1, TRIM41, MKRN3, TRIM58, DTX1, NFX1, HDAC6, KCMF1,
PHF7, TRIML2, MKRN2, BTRC, MED21, TRIM52, TRIM38, MID1, TRAF5, RNF170, TRIM9, PCGF5, RFFL, TRIM50, RAD18, ARK2N, FBXW11, SHARPIN, RABGEF1, BSPRY, RNF180, LONRF2, UBE2J1, MEX3C, TRIM49D1,
MID2, LONRF3, IRF2BPL, TRIM64, AKTIP, TRIM73, TRIM49B, NEURL1B, RFPL3, TAF1, FBXO6, ANAPC10, MARCHF7, RFPL4AL1, MARCHF5, ZNFX1, RNF225, RNFT2, ARMC5, TRIM6, NOSIP, RNF126, ZNRF2, LONRF1, TRIM8,
A0ABJ7H351, RNF138, RNF26, IRF2BP1, CCNB1IP1, SH3RF1, TRIM40, RING1, TRIM7

Identifier: GO:0004842
Parent terms: is a ubiquitin-like protein transferase activity
Child terms with annotated genes: ubiquitin protein ligase activity (389); ubiquitin conjugating enzyme activity (35)
